GO term: Cdc42 GTPase complex
Species: Candidozyma auris
Database: Gene Ontology annotations
Description: A protein complex formed by the association of the small GTPase Cdc42 with additional proteins. In Schizosaccharomyces the complex contains the Cdc42, Ras1, Scd1, Scd2, andShk1 proteins, and functions in the Ras1-Scd GTPase signaling pathway.
Identifier: GO:0071521
Synonyms: Ras1-Scd1-Scd2-Cdc42-Shk1 complex
Parent terms: is a intracellular protein-containing complex; is a GTPase complex
Aspect: cellular component
Evidence codes: IEA electronic annotation

Genes annotated directly (2):
- B9J08_000269: part of, IEA
- B9J08_000984: part of, IEA
